# amyloid beta deposits

Organism: Mus musculus
Source: Mouse Genome Informatics, Mammalian Phenotype annotations of single-gene genotypes

formation of self-assembled aggregates of the cleaved App Abeta protein fragment; often seen in neurodegenerative disorders such as Alzheimer's disease

Genes whose perturbation gives this phenotype (16):
- Apoe (apolipoprotein E): Apoe<tm3(APOE*4)Mae>/Apoe<tm3(APOE*4)Mae> PMID:16079201
- App (amyloid beta precursor protein): App<tm1Ini>/App<+> PMID:15147316; App<tm2.1Tcs>/App<tm2.1Tcs> PMID:24728269; App<tm3.1Tcs>/App<tm3.1Tcs> PMID:24728269; 1 more
- Cav1 (caveolin 1, caveolae protein): Cav1<tm1Mls>/Cav1<tm1Mls> PMID:21203469
- Cfh (complement component factor h): Cfh<tm1Mbo>/Cfh<tm1Mbo> PMID:23799019
- Csf1 (colony stimulating factor 1 (macrophage)): Csf1<op>/Csf1<op> PMID:14613812
- Flot1 (flotillin 1): Flot1<tm1.1Arte>/Flot1<tm1.1Arte> PMID:24465508
- Ide (insulin degrading enzyme): Ide<Gt(OST132429)Lex>/Ide<Gt(OST132429)Lex> PMID:12634421
- Ldlr (low density lipoprotein receptor): Ldlr<tm1Her>/Ldlr<tm1Her> PMID:18410513
- Nr1h2 (nuclear receptor subfamily 1, group H, member 2): Nr1h2<tm1.1Gstr>/Nr1h2<tm1.1Gstr> PMID:31371497
- Pin1 (peptidyl-prolyl cis/trans isomerase, NIMA-interacting 1): Pin1<tm1Tuc>/Pin1<tm1Tuc> PMID:16554819
- Pitrm1 (pitrilysin metallepetidase 1): Pitrm1<tm1a(KOMP)Wtsi>/Pitrm1<+> PMID:26697887
- Psap (prosaposin): Psap<tm4.1Ggb>/Psap<tm4.1Ggb> PMID:23446636
- Sorcs1 (sortilin-related VPS10 domain containing receptor 1): Sorcs1<tm1.1Gndy>/Sorcs1<tm1.1Gndy> PMID:20881129
- Sorl1 (sortilin-related receptor, LDLR class A repeats-containing): Sorl1<tm1Tew>/Sorl1<tm1Tew> PMID:16174740; Sorl1<Gt(Ex255)Byg>/Sorl1<Gt(Ex255)Byg>; Sorl1<tm1Tew>/Sorl1<tm1Tew> PMID:22986780
- Trib2 (tribbles pseudokinase 2): Trib2<Tg(Thy1-Trh/APP*)2.1Ingm>/Trib2<Tg(Thy1-Trh/APP*)2.1Ingm> PMID:21900558
- Zbtb20 (zinc finger and BTB domain containing 20): Zbtb20<Tg(PDGFB-APPSwInd)20Lms>/0 PMID:10818140; Zbtb20<Tg(PDGFB-APPSwInd)20Lms>/0 PMID:15502844

Identifier: MP:0003329
Synonyms: amyloid beta plaques; increased amyloid beta deposition
Parent terms: is a amyloidosis; is a nervous system inclusion bodies
